Organism: Homo sapiens
Source: Alliance of Genome Resources disease annotations
Evidence codes: IAGP association of genotype and phenotype

Associated genes (1):
- GALK1: implicated, IAGP

Disease: galactokinase deficiency
A galactosemia that involves an accumulation of galactose and galactitol secondary to the decreased conversion of galactose to galactose-1-phosphate by galactokinase.
Identifier: DOID:14695
Synonyms: deficiency of galactokinase; GALAC2; galactokinase deficiencies; galactokinase deficiency disease; galactokinase deficiency diseases; galactokinase deficiency with cataracts
Parent terms: is a galactosemia
